Organism: Caenorhabditis elegans
Source: Alliance of Genome Resources disease annotations
Evidence codes: IEA electronic annotation

Associated genes (5):
- sqst-4 (ZZ-type domain-containing protein): implicated via orthology, IEA based on SQSTM1 (Hsa)
- sqst-2 (ZZ-type domain-containing protein): implicated via orthology, IEA based on SQSTM1 (Hsa)
- sqst-1 (ZZ-type domain-containing protein): implicated via orthology, IEA based on SQSTM1 (Hsa)
- gldi-4 (ZZ-type domain-containing protein): implicated via orthology, IEA based on SQSTM1 (Hsa)
- sqst-3 (ZZ-type domain-containing protein): implicated via orthology, IEA based on SQSTM1 (Hsa)

Disease: Paget disease of bone 3
A Paget's disease of bone that has material basis in heterozygous mutation in the SQSTM1 gene on chromosome 5q35.
Identifier: DOID:0081366
Synonyms: Paget's disease of bone 3; PDB3
Parent terms: is a autosomal dominant disease; is a Paget disease of bone
